Organism: Homo sapiens
Source: Human Phenotype Ontology gene annotations

Genes with this phenotype in their diseases (3):
- FHOD3 (formin homology 2 domain containing 3): cardiomyopathy, familial hypertrophic, 28 (OMIM:619402, 5/40)
- KLHL24 (kelch like family member 24): cardiomyopathy, familial hypertrophic, 29, with polyglucosan bodies (OMIM:620236, 4/8)
- MYL2 (myosin light chain 2): hypertrophic cardiomyopathy 10 (OMIM:608758, 8/16)

Phenotype: Systolic anterior motion of the mitral valve
Systolic anterior motion of the mitral valve (SAM) is a paradoxical motion of the anterior, and occasionally posterior, mitral valve leaflet towards the left ventricular outflow tract (LVOT) during systole.
Identifier: HP:0031656
Parent terms: is a Abnormal mitral valve physiology
